microRNA set: CREB5
Species: Homo sapiens
Database: miEAA, NPInter mature

microRNAs (35):
- hsa-miR-132-3p
- hsa-miR-4311
- hsa-miR-212-3p
- hsa-miR-4256
- hsa-miR-200b-3p
- hsa-miR-519a-3p
- hsa-miR-373-3p
- hsa-miR-302d-3p
- hsa-miR-3143
- hsa-miR-302e
- hsa-miR-302b-3p
- hsa-miR-215-5p
- hsa-miR-519b-3p
- hsa-miR-520d-3p
- hsa-miR-520c-3p
- hsa-miR-302a-3p
- hsa-miR-155-3p
- hsa-miR-31-3p
- hsa-miR-192-3p
- hsa-miR-105-3p
- hsa-miR-185-3p
- hsa-miR-374b-3p
- hsa-miR-520b-3p
- hsa-miR-520f-3p
- hsa-miR-200c-3p
- hsa-miR-429
- hsa-miR-330-3p
- hsa-miR-520a-3p
- hsa-miR-548c-3p
- hsa-miR-520e-3p
- hsa-miR-372-3p
- hsa-miR-302c-3p
- hsa-miR-1290
- hsa-miR-374a-3p
- hsa-miR-26b-3p
